# DNA-directed 5'-3' RNA polymerase activity (GO:0003899)

Organism: Homo sapiens
Source: miEAA, GO Annotations indirect mature

microRNAs (473):
hsa-let-7b-5p, hsa-miR-1-3p, hsa-miR-106a-5p, hsa-miR-106b-5p, hsa-miR-10a-5p, hsa-miR-10b-5p, hsa-miR-1180-3p, hsa-miR-1183, hsa-miR-1203, hsa-miR-1205, hsa-miR-1206, hsa-miR-1224-3p, hsa-miR-1233-5p, hsa-miR-1234-3p, hsa-miR-1236-3p, hsa-miR-124-3p, hsa-miR-1247-3p, hsa-miR-1257, hsa-miR-125a-3p, hsa-miR-1260a, hsa-miR-1260b, hsa-miR-1268a, hsa-miR-1273h-5p, hsa-miR-1278, hsa-miR-1281,
hsa-miR-1285-3p, hsa-miR-1289, hsa-miR-1293, hsa-miR-1297, hsa-miR-1298-3p, hsa-miR-1301-3p, hsa-miR-1303, hsa-miR-1306-5p, hsa-miR-1343-3p, hsa-miR-138-2-3p, hsa-miR-138-5p, hsa-miR-141-3p, hsa-miR-143-3p, hsa-miR-146b-3p, hsa-miR-149-3p, hsa-miR-149-5p, hsa-miR-150-5p, hsa-miR-15a-5p, hsa-miR-15b-5p, hsa-miR-16-5p, hsa-miR-17-3p, hsa-miR-17-5p, hsa-miR-1827, hsa-miR-185-3p, hsa-miR-186-3p,
hsa-miR-188-5p, hsa-miR-18a-3p, hsa-miR-1909-3p, hsa-miR-1910-3p, hsa-miR-1910-5p, hsa-miR-1915-3p, hsa-miR-1915-5p, hsa-miR-192-5p, hsa-miR-193a-3p, hsa-miR-193b-3p, hsa-miR-193b-5p, hsa-miR-195-5p, hsa-miR-196a-3p, hsa-miR-197-3p, hsa-miR-1976, hsa-miR-19a-5p, hsa-miR-19b-1-5p, hsa-miR-19b-2-5p, hsa-miR-200a-3p, hsa-miR-200c-5p, hsa-miR-203b-3p, hsa-miR-204-3p, hsa-miR-2052, hsa-miR-20a-5p, hsa-miR-20b-5p,
hsa-miR-215-5p, hsa-miR-218-5p, hsa-miR-221-5p, hsa-miR-223-3p, hsa-miR-2276-3p, hsa-miR-2355-3p, hsa-miR-23a-5p, hsa-miR-23b-5p, hsa-miR-24-3p, hsa-miR-2467-3p, hsa-miR-26a-5p, hsa-miR-26b-5p, hsa-miR-296-3p, hsa-miR-296-5p, hsa-miR-302a-3p, hsa-miR-302a-5p, hsa-miR-302b-3p, hsa-miR-302c-3p, hsa-miR-302d-3p, hsa-miR-302e, hsa-miR-30b-3p, hsa-miR-30b-5p, hsa-miR-30c-1-3p, hsa-miR-30c-2-3p, hsa-miR-30d-5p,
hsa-miR-30e-5p, hsa-miR-3120-5p, hsa-miR-3121-3p, hsa-miR-3122, hsa-miR-3123, hsa-miR-3124-3p, hsa-miR-3128, hsa-miR-3136-3p, hsa-miR-3145-5p, hsa-miR-3148, hsa-miR-3152-3p, hsa-miR-3154, hsa-miR-3157-3p, hsa-miR-3158-5p, hsa-miR-3160-3p, hsa-miR-3163, hsa-miR-3173-5p, hsa-miR-3187-3p, hsa-miR-3187-5p, hsa-miR-3189-5p, hsa-miR-3190-3p, hsa-miR-3190-5p, hsa-miR-3192-5p, hsa-miR-3198, hsa-miR-320a-3p,
hsa-miR-323b-3p, hsa-miR-324-5p, hsa-miR-328-3p, hsa-miR-328-5p, hsa-miR-331-3p, hsa-miR-331-5p, hsa-miR-338-5p, hsa-miR-339-5p, hsa-miR-34a-5p, hsa-miR-3529-3p, hsa-miR-3609, hsa-miR-3612, hsa-miR-362-5p, hsa-miR-3652, hsa-miR-3657, hsa-miR-3663-5p, hsa-miR-3664-5p, hsa-miR-3670, hsa-miR-3678-3p, hsa-miR-3679-3p, hsa-miR-3689a-3p, hsa-miR-3689b-3p, hsa-miR-3689c, hsa-miR-3690, hsa-miR-3692-3p,
hsa-miR-3714, hsa-miR-371b-5p, hsa-miR-372-3p, hsa-miR-373-3p, hsa-miR-373-5p, hsa-miR-374a-5p, hsa-miR-377-5p, hsa-miR-378a-5p, hsa-miR-381-5p, hsa-miR-3913-5p, hsa-miR-3925-5p, hsa-miR-3926, hsa-miR-3929, hsa-miR-3934-5p, hsa-miR-3973, hsa-miR-3974, hsa-miR-412-3p, hsa-miR-423-3p, hsa-miR-423-5p, hsa-miR-424-5p, hsa-miR-4251, hsa-miR-4254, hsa-miR-4257, hsa-miR-4258, hsa-miR-4274,
hsa-miR-4279, hsa-miR-4284, hsa-miR-4290, hsa-miR-4292, hsa-miR-4294, hsa-miR-4303, hsa-miR-4307, hsa-miR-4308, hsa-miR-4309, hsa-miR-431-5p, hsa-miR-4312, hsa-miR-4314, hsa-miR-4318, hsa-miR-4329, hsa-miR-4430, hsa-miR-4432, hsa-miR-4435, hsa-miR-4438, hsa-miR-4454, hsa-miR-4456, hsa-miR-4465, hsa-miR-4468, hsa-miR-4470, hsa-miR-4478, hsa-miR-4482-3p,
hsa-miR-4483, hsa-miR-4485-5p, hsa-miR-4486, hsa-miR-4487, hsa-miR-4491, hsa-miR-449b-3p, hsa-miR-4505, hsa-miR-450a-1-3p, hsa-miR-4511, hsa-miR-4519, hsa-miR-451b, hsa-miR-4522, hsa-miR-4524a-3p, hsa-miR-4524b-3p, hsa-miR-4534, hsa-miR-4537, hsa-miR-454-3p, hsa-miR-455-3p, hsa-miR-4635, hsa-miR-4646-3p, hsa-miR-4646-5p, hsa-miR-4649-5p, hsa-miR-4657, hsa-miR-4662a-5p, hsa-miR-4663,
hsa-miR-4668-3p, hsa-miR-4668-5p, hsa-miR-4669, hsa-miR-4676-5p, hsa-miR-4678, hsa-miR-4680-5p, hsa-miR-4688, hsa-miR-4696, hsa-miR-4698, hsa-miR-4699-3p, hsa-miR-4701-5p, hsa-miR-4704-5p, hsa-miR-4708-5p, hsa-miR-4714-3p, hsa-miR-4716-5p, hsa-miR-4722-3p, hsa-miR-4722-5p, hsa-miR-4728-5p, hsa-miR-4731-5p, hsa-miR-4735-5p, hsa-miR-4753-5p, hsa-miR-4755-3p, hsa-miR-4756-3p, hsa-miR-4758-3p, hsa-miR-4762-3p,
hsa-miR-4763-5p, hsa-miR-4768-3p, hsa-miR-4770, hsa-miR-4775, hsa-miR-4779, hsa-miR-4780, hsa-miR-4781-3p, hsa-miR-483-5p, hsa-miR-484, hsa-miR-485-5p, hsa-miR-486-3p, hsa-miR-497-5p, hsa-miR-498-5p, hsa-miR-500a-5p, hsa-miR-500b-3p, hsa-miR-500b-5p, hsa-miR-501-5p, hsa-miR-502-5p, hsa-miR-508-5p, hsa-miR-5089-5p, hsa-miR-510-3p, hsa-miR-512-3p, hsa-miR-515-5p, hsa-miR-5189-3p, hsa-miR-5189-5p,
hsa-miR-5193, hsa-miR-519d-3p, hsa-miR-519d-5p, hsa-miR-519e-5p, hsa-miR-520a-3p, hsa-miR-520b-3p, hsa-miR-520c-3p, hsa-miR-520d-3p, hsa-miR-520e-3p, hsa-miR-520g-3p, hsa-miR-520h, hsa-miR-526b-3p, hsa-miR-526b-5p, hsa-miR-532-3p, hsa-miR-541-3p, hsa-miR-548ah-5p, hsa-miR-548ao-5p, hsa-miR-548av-5p, hsa-miR-548ax, hsa-miR-548az-5p, hsa-miR-548k, hsa-miR-548n, hsa-miR-548s, hsa-miR-548t-5p, hsa-miR-550a-3p,
hsa-miR-555, hsa-miR-556-5p, hsa-miR-5571-5p, hsa-miR-558, hsa-miR-5581-3p, hsa-miR-5589-5p, hsa-miR-5687, hsa-miR-5692a, hsa-miR-5693, hsa-miR-5695, hsa-miR-5699-5p, hsa-miR-575, hsa-miR-576-3p, hsa-miR-5787, hsa-miR-579-3p, hsa-miR-587, hsa-miR-588, hsa-miR-589-3p, hsa-miR-590-3p, hsa-miR-605-3p, hsa-miR-607, hsa-miR-6077, hsa-miR-6079, hsa-miR-6081, hsa-miR-6085,
hsa-miR-6086, hsa-miR-6088, hsa-miR-610, hsa-miR-612, hsa-miR-6124, hsa-miR-6125, hsa-miR-6128, hsa-miR-6131, hsa-miR-6132, hsa-miR-6134, hsa-miR-615-3p, hsa-miR-616-5p, hsa-miR-619-5p, hsa-miR-623, hsa-miR-627-3p, hsa-miR-628-5p, hsa-miR-640, hsa-miR-642a-5p, hsa-miR-6499-3p, hsa-miR-650, hsa-miR-6501-3p, hsa-miR-6504-3p, hsa-miR-6506-5p, hsa-miR-6511a-5p, hsa-miR-6512-3p,
hsa-miR-6513-3p, hsa-miR-6513-5p, hsa-miR-6514-5p, hsa-miR-6515-3p, hsa-miR-6516-5p, hsa-miR-652-3p, hsa-miR-654-5p, hsa-miR-655-5p, hsa-miR-661, hsa-miR-664b-3p, hsa-miR-665, hsa-miR-6720-5p, hsa-miR-6721-5p, hsa-miR-6722-3p, hsa-miR-6727-3p, hsa-miR-6729-5p, hsa-miR-6731-5p, hsa-miR-6742-3p, hsa-miR-6743-5p, hsa-miR-6747-3p, hsa-miR-6749-3p, hsa-miR-6750-5p, hsa-miR-6751-5p, hsa-miR-6752-5p, hsa-miR-6754-3p,
hsa-miR-6757-5p, hsa-miR-6759-3p, hsa-miR-676-3p, hsa-miR-6761-5p, hsa-miR-6764-5p, hsa-miR-6769a-5p, hsa-miR-6769b-5p, hsa-miR-6770-5p, hsa-miR-6774-5p, hsa-miR-6777-3p, hsa-miR-6778-3p, hsa-miR-6778-5p, hsa-miR-6779-5p, hsa-miR-6780a-5p, hsa-miR-6780b-3p, hsa-miR-6783-3p, hsa-miR-6785-5p, hsa-miR-6788-5p, hsa-miR-6791-3p, hsa-miR-6791-5p, hsa-miR-6799-3p, hsa-miR-6799-5p, hsa-miR-6803-5p, hsa-miR-6807-5p, hsa-miR-6808-5p,
hsa-miR-6809-5p, hsa-miR-6813-5p, hsa-miR-6814-5p, hsa-miR-6822-3p, hsa-miR-6822-5p, hsa-miR-6828-5p, hsa-miR-6829-3p, hsa-miR-6829-5p, hsa-miR-6833-5p, hsa-miR-6835-5p, hsa-miR-6836-5p, hsa-miR-6837-3p, hsa-miR-6838-5p, hsa-miR-6841-3p, hsa-miR-6842-3p, hsa-miR-6842-5p, hsa-miR-6843-3p, hsa-miR-6848-3p, hsa-miR-6849-3p, hsa-miR-6852-5p, hsa-miR-6858-3p, hsa-miR-6860, hsa-miR-6861-5p, hsa-miR-6866-3p, hsa-miR-6866-5p,
hsa-miR-6867-5p, hsa-miR-6878-5p, hsa-miR-6881-3p, hsa-miR-6883-5p, hsa-miR-6884-5p, hsa-miR-6888-3p, hsa-miR-6893-5p, hsa-miR-7-5p, hsa-miR-7106-5p, hsa-miR-7107-5p, hsa-miR-7110-5p, hsa-miR-7114-5p, hsa-miR-7151-3p, hsa-miR-7155-3p, hsa-miR-7158-3p, hsa-miR-7159-3p, hsa-miR-7160-5p, hsa-miR-7162-3p, hsa-miR-744-5p, hsa-miR-760, hsa-miR-764, hsa-miR-766-3p, hsa-miR-769-3p, hsa-miR-7704, hsa-miR-7854-3p,
hsa-miR-7976, hsa-miR-8054, hsa-miR-8057, hsa-miR-8062, hsa-miR-8063, hsa-miR-8073, hsa-miR-8082, hsa-miR-8085, hsa-miR-874-3p, hsa-miR-877-3p, hsa-miR-877-5p, hsa-miR-887-5p, hsa-miR-889-3p, hsa-miR-892b, hsa-miR-92a-2-5p, hsa-miR-92a-3p, hsa-miR-93-3p, hsa-miR-93-5p, hsa-miR-939-3p, hsa-miR-940, hsa-miR-95-5p, hsa-miR-9500, hsa-miR-99a-3p
